# increased phosphatidylinositol-3,4,5-trisphosphate level in plasma membrane

Organism: Schizosaccharomyces pombe
Source: PomBase single-locus phenotype annotations

A cell phenotype observed in the vegetative growth phase of the life cycle in which the amount of phosphatidylinositol-3,4,5-trisphosphate measured in the plasma membrane is higher than normal.

Genes whose perturbation gives this phenotype (1):
- ptn1 (phosphatidylinositol-3,4,5-trisphosphate3-phosphatase Ptn1): ptn1delta (deletion, microscopy) PMID:29975157

Identifier: FYPO:0006624
Synonyms: increased 1-phosphatidyl-1D-myo-inositol 3,4,5-trisphosphate level in plasma membrane; increased phosphatidylinositol-3,4,5-trisphosphate level in cell membrane; increased phosphatidylinositol-3,4,5-trisphosphate level in plasma membrane during vegetative growth; increased plasma membrane phosphatidylinositol-3,4,5-trisphosphate level; increased plasma membrane PI(3,4,5)P3 level
Parent terms: is a increased cellular phosphoinositide level; is a abnormal plasma membrane during vegetative growth; is a increased cellular phosphatidylinositol-3,4,5-trisphosphate level
